# PMC7786910-13059 2020 2249 MOESM8 ESM.xlsx-diff Down FAD WT Protein Levels-Gene

Organism: Homo sapiens
Source: Enrichr library Rummagene signatures
Set type: gene sets mined from supplementary tables of open-access papers
Resource: https://rummagene.com/

Labelled down (124):
GJA1 FAM171B ATP9A CELF5 DNAL4 ADCY1 KCNJ9 LPGAT1 SNN GRM1 CDK5R1 S100B CHRM1 HIRA RAB11B DZANK1 NRSN1 TMSB10 LRRC8B SHANK1 LONRF2 KCNJ4 GNB5 ENC1 GRIA2
NIPAL3 ZBTB18 NRXN1 NTRK2 ACVR2A MAST3 RHBDL1 ARHGAP35 SSR1 LRPAP1 EFR3B TTPAL SBNO1 ELFN1 KLF16 WIPI2 KCTD2 MEGF8 LAMTOR1 RPTOR PARK7 SYNJ1 FHIP2B KCNV1 PIP4K2B
SH3PXD2A CACNA1E CYB5R3 GDA CAMK2G ATP2B2 LAMC1 GRIK5 GRIA4 MPPED1 DVL3 DGKZ TLK1 ATF7IP HK1 MAP2K7 TMED7 SHISA7 RASSF3 FAM171A2 TMED7-TICAM2 EPDR1 HSPA12A GRIA1 KCNQ2
MLLT11 PDIA3 MPP2 SRGAP3 TMSB4X FAM168A PAFAH1B2 AAK1 LHFPL4 TNK2 PRRC2B MEIS2 SLC24A3 LRRN3 MCEE AJAP1 RALBP1 AMFR DISP2 HIVEP3 TRRAP TJP1 PDE10A ANKRD40 AGPAT4
NCALD CAMK2N1 NRSN2 HCN2 OLFM1 KCNC4 DENND5A BSN FAM169A NRP2 LIMCH1 DUSP26 FAM53C TAFA5 SREBF2 DOCK3 PPP3CB CMTM3 ARHGEF17 FLT1 MFSD6 TMEM184B ZFAND5 EPB41L1

Study: PMC7786910
